plasmid maintenance
Aspergillus nidulans FGSC A4, Gene Ontology annotations

The maintenance of the integrity of extrachromosomal plasmid DNA; includes processes that ensure plasmids are retained in the daughter cells after cell division.

Identifier: GO:0006276
Parent terms: is a cellular process
Aspect: biological process
Evidence codes: IEA electronic annotation

Genes annotated directly (1):
- ANIA_00802 (phosphatidate phosphatase PAH1): involved in, IEA
